Organism: Canis lupus familiaris
Source: Gene Ontology annotations
Aspect: molecular function
Evidence codes: IBA biological aspect of ancestor; IEA electronic annotation

Genes annotated directly (2):
- NADK: enables, IEA; IBA
- NADK2: enables, IEA; IBA

GO term: NAD+ kinase activity
Catalysis of the reaction: ATP + NAD+ = ADP + H+ + NADP+.
Identifier: GO:0003951
Synonyms: NAD kinase activity
Parent terms: is a kinase activity; is a phosphotransferase activity, alcohol group as acceptor
